Transcription factor: NEUROG1 (neurogenin 1)
Species: Homo sapiens
Database: ChEA3 tissue library, fibroblast
Content: genes co-expressed with the factor in samples of this tissue

Co-expressed genes (300):
MT4, CCNA1, KRTAP13-1, HBA2, HBA1, KRTAP19-5, KRT84, TRBV4-3, KRT27, HBM, KRT2, HBZP1, RP11-432M8.8, RP11-265D19.6, MT3, SPANXN5, RP11-351I21.7, RP11-432M8.13, RP11-432M8.9, GSN, CRYBA2, VGF, KRTAP1-3, TRH, AZGP1,
HBZ, BRD3, SPANXN3, IL36B, KISS1R, TMIGD3, AC243734.1, GPX2, AC130360.8, RPL18AP3, TPPP, SCNN1B, PTP4A3, ESPN, CA4, CA6, SEMG2, MBD3L2, GLUD1, RP11-342M1.7, TRIM49, AMIGO3, CD81, ARC, SLC6A8,
KRTAP3-3, IRF7, RTN4R, IFI6, TMEM183AP1, C6orf15, FGF19, HELT, RP11-955H22.2, UPK3BL1, CPLX1, FOXO1B, RP11-73E17.3, GJA4, SPINK1, KRT13, KRTAP13-4, IFNA2, FERMT1, MMP17, ZDHHC11B, KRTAP29-1, RP1-92C4.1, RP11-321E2.6, C8B,
RPS28P7, POU5F1P3, LCN1P1, OAZ1, TRIM53CP, CLLU1-AS1, AC007325.2, NGFR, DDAH2, VSIG10L, RP11-726G23.2, CKB, FA2H, IFI27, TSPAN15, RP11-378I6.2, CLIC3, KRTAP19-3, CTAGE10P, GPX1, RP11-468N14.4, GAST, RP11-203M5.6, LY6E, NPTXR,
MT1X, CPNE6, AGPAT2, RPL13AP, PLSCR5, POU5F1, SULT1C2P2, FLG, GSX1, TAMALIN, SCRT1, MIDN, PHOSPHO1, GSR, PLCB3, MBD3L5, KRT12, ITGB7, MTRNR2L2, CD9, TRBV4-2, ISG15, CDY11P, RP11-640A1.4, WNT9A,
RP1-276J11.3, KRT72, PRAMEF7, CTB-25J19.1, SNRPEP8, BCL2A1, PYGB, FDXR, PRDX1, CPA4, ODC1, CRYBB1, MCOLN1, LTF, SLC6A3, ADAM15, TNFSF9, GATD3, RP13-395E19.4, ASTL, SLC17A7, ATP6V0C, MAP2, TMC6, LARP1P1,
GJB4, RP5-1055C14.6, RP11-642E20.3, PRODH, PPIAP22, RIPPLY1, OR2W2P, IGFBP6, RP11-541E12.1, CD55, ETV4, PPY, BSG, PTGES, IFNA7, SEPTIN14P2, S100P, ENPP1, FSTL3, FXYD5, ADAMTS4, FCRLB, FOLR3, OR8G3, SLURP1,
NIPA1, SERPINB6, AC208162.1, AC225828.1, AC254847.1, OR9I3P, TXN, CHPT1, AF011889.5, ABC9-43961700F1.1, KLF4, KLK14, NHERF1, PI16, DCXR, ASMTL, RP11-466H18.1, ORAI1, CA2, IGSF8, TMEM52, NSG2, NDUFAF8, VN1R17P, RP11-432M8.2,
GET4, MT1G, ECHS1, SLC8B1, RP4-640E24.1, SYNGR2, SLX1A, ATP6V1E1, GZMM, TPRA1, MT1A, ERVV-2, FGFRL1, S100A4, RP11-927P21.4, TMEM278, PHLDA3, USP17L2, EPPK1, CEBPE, KCTD12, FGFR3, DUXB, FAM25A, ISL1,
TRIM53AP, RP11-616K6.1, SOX2, SLC34A2, RP11-479G22.7, FKBP1B, GADD45G, IL22, CDC34, GPD1, BAIAP2, LMAN2, ISL2, ISOC2, DLL1, PIM3, MARCKSL1, TRIM43, IFI35, KRTAP9-2, GSTP1, PLEKHB2, SQSTM1, KIFC2, SPP1,
PLEKHG5, GRN, METRNL, RAET1L, SUSD2, WBP2, TMEM174, GBA1, NSMCE3, SLC4A11, TM7SF2, TMEM160, MRPL53, RBISP1, RP11-447E20.1, LRPAP1, PHLDA2, H1-10, MRAS, PTRH1, TRIM49C, ATP5F1D, FAM89B, CLTB, TIMP1,
TAGLN3, PKM, PIN1, NCF2, AC004057.1, OTOP1, HSPBP1, TECRP1, PNMA1, KPTN, AC007326.1, ATP6AP1, DNAJB3P, TEX36, CD320, BCAP31, RP11-1236K1.8, NPPC, SERPINB1, NAPRT, CSTB, BBLN, VIP, MAFA, ZFTRAF1
